Kinase: STK32C (serine/threonine kinase 32C)
Species: Homo sapiens
Database: KEA3, STRING library
Content: functional partners from STRING

Associated proteins (877):
A1BG-AS1, ABTB1, ACER1, ACER2, ACER3, ACP1, ACSL1, ACVR1, ACVR1B, ACVR2B, ACVRL1, ADCY1, ADCY10, ADCY2, ADCY3, ADCY4, ADCY5, ADCY6, ADCY7, ADCY8, ADCY9, AFAP1, AIFM3, AKT1, AKT2,
AKT3, AMIGO2, ANK1, ANK2, ANK3, ANKAR, ANKDD1A, ANKDD1B, ANKEF1, ANKHD1, ANKLE1, ANKRD24, ANKRD27, ANKRD28, ANKRD37, ANKRD42, ANKRD44, ANKRD49, ANKRD52, ANKRD53, ANKRD60, ANKRD61, ANKRD65, ANKS1A, ANKS1B,
APLP1, APLP2, APOBR, APP, ARAF, AREL1, ARF1, ARF3, ARF4, ARF5, ARHGAP25, ARL11, ARL17A, ARL17B, ARL8A, ARMC9, ARRDC1, ARRDC2, ARRDC3, ARRDC4, ARRDC5, ARSL, ASB13, ASB7, ASCC1,
ASTN2, ATF2, ATF3, ATF7, ATG9A, ATP13A1, ATP2B2, ATP2B4, ATR, BACE2, BAG3, BANF2, BATF, BATF2, BATF3, BCKDK, BCORL1, BDP1, BMPR1A, BMPR1B, BOLA2, BOLA2B, BRD1, BRD3, BRPF1,
BRPF3, C18orf32, C1orf116, C1orf198, CACNA1C, CACUL1, CAMK1, CAMK1D, CAMK1G, CAMK4, CASC3, CASKIN1, CASKIN2, CAT, CD68, CDA, CDC25A, CDC25B, CDC25C, CDC37, CDK1, CDK10, CDK14, CDK15, CDK16,
CDK17, CDK18, CDK2, CDK3, CDK4, CDK5, CDK6, CDKL1, CDKL4, CDKN2A, CDKN2B, CDKN2D, CERS2, CERS3, CERS4, CERS5, CERS6, CHADL, CHD5, CHEK1, CHMP1A, CHRFAM7A, CHRNA7, CHST11, CIT,
CLK4, CLSTN3, CMKLR1, CNBD2, CNPPD1, COASY, COCH, CORO1B, CORO6, CPLANE2, CREB5, CRMP1, CSK, CUL1, CUL3, DAPK2, DAPK3, DBR1, DCLK1, DDIT4, DDIT4L, DEDD, DIP2A, DIP2B, DIP2C,
DIRAS1, DIRAS2, DIRAS3, DNAI7, DNAJC6, DOCK1, DOCK2, DOCK3, DOCK4, DOCK5, DOK6, DPYS, DPYSL2, DPYSL4, DPYSL5, DR1, DUSP14, DUSP4, DUSP6, DUSP8, DYRK1A, DYRK1B, DYRK2, DYRK3, DYRK4,
E2F1, E2F2, E2F3, E2F4, E2F5, E2F6, E2F7, E2F8, EDA, EEFSEC, EFHD1, EGLN1, EGLN2, EGLN3, EHMT1, EHMT2, EIF2AK1, EIF3C, EIF3CL, EIF3F, EIF3H, EIF4G1, EIF4G2, EIF4G3, ENPP3,
EPHA10, EPHA5, EPHA6, EPHA8, EPHB1, EPHB6, ERAS, ERN1, ERN2, EVC2, EXOC1, EXOC6B, EXOSC2, EXOSC3, EXOSC4, EXOSC6, EXOSC8, EZH2, FA2H, FAM131B, FAM131C, FAM20C, FAM43A, FBXL7, FDFT1,
FMO4, FOS, FOSB, FOSL1, FOSL2, FOXA1, FOXA2, FOXA3, FOXB1, FOXB2, FOXC1, FOXC2, FOXD1, FOXD2, FOXD3, FOXD4, FOXD4L1, FOXD4L3, FOXD4L4, FOXD4L5, FOXD4L6, FOXE1, FOXE3, FOXF1, FOXF2,
FOXG1, FOXH1, FOXI1, FOXI2, FOXI3, FOXJ1, FOXJ2, FOXJ3, FOXK1, FOXK2, FOXL1, FOXL2, FOXM1, FOXN1, FOXN2, FOXN3, FOXN4, FOXO1, FOXO3, FOXO4, FOXO6, FOXP1, FOXP2, FOXP3, FOXP4,
FOXQ1, FOXR1, FOXR2, FOXS1, FXYD2, GABRA3, GAK, GAPDH, GAPDHS, GAPVD1, GAS7, GEM, GNA11, GNA12, GNA13, GNA14, GNA15, GNAI1, GNAI2, GNAI3, GNAL, GNAO1, GNAQ, GNAS, GNAT1,
GNAT2, GNAT3, GNAZ, GNB1, GNB2, GNB3, GNB4, GNB5, GOLM2, GPD1, GPD1L, GPR39, GPR88, GRIN2C, GRXCR2, GSK3A, GSK3B, GSTZ1, GTF3C3, GUCY1A1, GUCY1A2, GUCY1B1, GUCY2C, GUCY2D, GUCY2F,
GZMK, HACE1, HBS1L, HCN2, HDAC1, HDAC10, HDAC11, HDAC2, HDAC3, HDAC5, HDAC8, HDGF, HECTD1, HECTD2, HECTD3, HECW1, HECW2, HERC3, HERC4, HERC5, HERC6, HIPK1, HIPK2, HIPK3, HIPK4,
HJV, HRAS, HSBP1, HSF1, HSF2, HSF4, HSFX1, HSFX2, HUNK, HUWE1, IDH3B, IDH3G, IFIT1, IFIT1B, IFIT2, IFIT5, IGBP1, IGF1R, IGSF10, IL4, INPP5J, INSR, INSRR, IP6K1, IP6K2,
IP6K3, IPMK, IRAK1, IRAK4, ISY1, ISY1-RAB43, ITCH, JADE1, JADE2, JADE3, JAKMIP2, JAZF1, JDP2, KANK1, KANK2, KANK3, KANK4, KAT2A, KAT2B, KCNK2, KDM4A, KDM4B, KDM4C, KDM4D, KDM4E,
KIDINS220, KIF5A, KLF12, KMT5A, KRAS, KRT26, LAMP1, LAMP2, LAMP3, LAMP5, LARGE1, LHX9, LMTK2, LOC102724560, LONP1, LONRF2, LRRK1, LRRK2, MACROD2, MAF1, MAGI1, MAGI2, MAGI3, MAGIX, MAP2K1,
MAP2K2, MAP2K4, MAP2K5, MAP3K10, MAP3K3, MAP3K4, MAP3K8, MAP4K1, MAP4K2, MAP4K3, MAP4K5, MAPK1, MAPK11, MAPK12, MAPK13, MAPK14, MAPK15, MAPK3, MAPK4, MAPK6, MAPK7, MAPK8, MAPK9, MAPKAP1, MAPKAPK3,
MAST1, MATK, MCM5, MED26, MELK, MFSD11, MIB1, MIB2, MICAL3, MLLT10, MLLT6, MLST8, MOS, MRAS, MRPL36, MRPS7, MTOR, MYH10, MYLK4, MYO1E, MYO1F, MYO6, MZT2B, NAGK, NCKAP1,
NDEL1, NDUFA6, NDUFB9, NEDD4, NEDD4L, NEFM, NEK2, NEK3, NEK6, NEK7, NF1, NFASC, NFKBIE, NIM1K, NMT1, NOSIP, NPC1, NPC1L1, NPR1, NPR2, NPR3, NPRL2, NRAS, NTRK2, NTRK3,
NUDT12, NUP210L, NUP93, NUTM1, ORMDL1, ORMDL2, ORMDL3, OXR1, P2RX5, PACSIN1, PAG1, PAIP1, PAK1, PAK2, PAK3, PAK4, PANK1, PASK, PBK, PCDH12, PCDHB5, PCDHB8, PCDHGA10, PCED1B, PCNT,
PCSK1N, PDE11A, PDE4B, PDE7B, PDE8A, PDIK1L, PDK1, PDK2, PDK3, PDK4, PDPK1, PDS5B, PDZRN4, PFDN6, PGP, PHF14, PHLPP1, PHLPP2, PI4KA, PI4KB, PIDD1, PIK3C2A, PIK3C2B, PIK3C2G, PIK3C3,
PIK3CA, PIK3CB, PIK3CD, PIK3CG, PIK3R1, PIM1, PIM2, PIM3, PINK1, PKM, PKMYT1, PLA2G4A, PLAGL1, PLCE1, PLCXD3, PLEKHA5, PLEKHA7, PM20D1, PNCK, PNMA8B, PNPLA6, POLR2I, PPEF1, PPEF2, PPM1B,
PPM1F, PPP1CA, PPP1CB, PPP1CC, PPP1R12A, PPP1R12B, PPP1R12C, PPP1R21, PPP1R9B, PPP2CA, PPP2CB, PPP2R2A, PPP2R2B, PPP2R2D, PPP2R5A, PPP2R5B, PPP2R5C, PPP2R5D, PPP2R5E, PPP3CA, PPP3CB, PPP3CC, PPP3R1, PPP4C, PPP5C,
PPP5D1P, PPP6C, PPRC1, PRKAA1, PRKAA2, PRKAB1, PRKAB2, PRKACA, PRKACB, PRKACG, PRKAG1, PRKAR1A, PRKAR1B, PRKAR2A, PRKAR2B, PRKCI, PRKCZ, PRKDC, PRKX, PRPF8, PSKH1, PSKH2, PSMD10, PSMD3, PSMD4,
PTEN, PTPN5, PUDP, PYDC1, PYGB, RAB11A, RAB11B, RAB12, RAB39A, RAB39B, RAB3B, RAB6B, RABGEF1, RAC3, RAI14, RALA, RALB, RAP1A, RAP1B, RAP2A, RAP2B, RAP2C, RASD1, RASD2, RASL10A,
RASL10B, RASL11A, RASL11B, RASL12, RB1, RBL1, RBL2, RECQL4, REM1, REM2, RERG, RERGL, REV1, RHEB, RHEBL1, RHNO1, RHOBTB2, RHOT1, RHOT2, RICTOR, RIPK3, RIPK4, RIT1, RIT2, RMC1,
RNASE1, RNASEL, RNF19A, RPL17, RPL8, RPS19, RPS21, RPS27A, RPS5, RPS6, RPTOR, RRAD, RRAGA, RRAGB, RRAS, RRAS2, RUSC2, SCAND3, SCAP, SCD, SCD5, SCN3B, SEMA4B, SETD2, SETMAR,
SFN, SH3PXD2A, SH3PXD2B, SHANK1, SHANK2, SHISA9, SIRT1, SIRT5, SIRT6, SLC16A12, SLC2A10, SLC2A12, SLC2A13, SLC2A6, SLC2A8, SLC36A1, SLC44A2, SLC8A2, SLF1, SMAP2, SMG1, SMPD2, SMURF1, SMURF2, SMYD1,
SMYD2, SMYD3, SMYD4, SMYD5, SNRNP48, SOD1, SOD2, SOD3, SP3, SPAG5, SPTBN4, STK11, STK16, STK17A, STK17B, STK24, STK25, STK26, STK3, STK33, STK35, STK38, STK38L, STK4, STK40,
STOX1, STX1A, STX1B, STYX, SUB1, SUOX, SUV39H1, SUV39H2, TBK1, TCEA1, TCEA2, TCEA3, TCEANC, TCEANC2, TEAD1, TEAD2, TEAD3, TEAD4, TECTA, TEN1-CDK3, TERT, TESK1, TFDP3, THRA, TIE1,
TMEM154, TMEM88, TMSB15A, TNKS, TNKS2, TNS1, TNS2, TNS3, TOMM40L, TP53RK, TPPP3, TPT1, TPTE, TPTE2, TRAK1, TRAPPC10, TRIB1, TRIB2, TRIB3, TRIP12, TROAP, TRPA1, TRPM2, TRRAP, TSC1,
TSC2, TSC22D1, TSC22D2, TSC22D3, TSC22D4, TSSK1B, TSSK2, TSSK3, TSSK4, TSSK6, TTBK1, TTYH2, TXNDC15, TXNDC17, TXNIP, TYRO3, UBE3A, UBE3B, UBE3C, UBR4, UBR5, UIMC1, ULK1, ULK2, ULK3,
UPK2, UQCRFS1, USH1G, VPS11, VPS18, VPS36, WDTC1, WWC1, WWC2, WWC3, WWP1, WWP2, WWTR1, YAP1, YIPF5, YIPF7, YWHAB, YWHAE, YWHAG, YWHAH, YWHAQ, YWHAZ, ZFAT, ZMYND10, ZMYND15,
ZNF22, ZNF74
